Relations of Homo sapiens ARC in MSigDB transcription factor motif sets, through Pathway Commons

ARC has its expression controlled by MAZ; STAT5A; VSX1.